Organism: Homo sapiens
Source: miEAA, NPInter mature

microRNAs (7):
- hsa-miR-10b-3p
- hsa-miR-331-3p
- hsa-miR-342-3p
- hsa-miR-452-3p
- hsa-miR-512-3p
- hsa-miR-744-3p
- hsa-miR-93-3p

microRNA set: LRP3
